Organism: Mus musculus
Source: miEAA, miRTarBase mature

microRNAs (5):
mmu-miR-362-3p, mmu-miR-3097-3p, mmu-miR-717, mmu-miR-361-5p, mmu-miR-329-3p

microRNA set: Endov
